Kinase: PKACB/PRKACB
Species: Homo sapiens
Database: PTMsigDB
Category: kinase substrate sites curated by PhosphoSitePlus

Substrates and sites (2):
- NGFR (nerve growth factor receptor): S303
- SRSF2 (serine and arginine rich splicing factor 2): S121; S171; S128; S130
